PRDM2 (PR/SET domain 2)
Homo sapiens, ChEA3, ARCHS4 co-expression library

Content: the 300 genes whose expression follows the factor's most closely across public RNA-seq samples

Co-expressed genes (300):
EP300, BLK, IRAG2, BCL2, FNBP1, CHD2, KMT2C, PPP1R16B, CD22, SMG1, REL, MARF1, XRN1, CD79A, MS4A1, CREBBP, PTK2B, PRKCB, KDM2A, FCRL1, SSH2, CYTH1, KAT6A, CIITA, JMJD1C,
KMT2A, HIVEP1, CD19, RUBCNL, SMARCA2, TMEM131L, ATP9B, PAX5, HIVEP2, AKAP13, DOCK10, SLC12A6, IKZF1, DOCK2, CD37, DOCK8, MYCBP2, CCDC88C, SPEN, MEF2D, CYFIP2, AKNA, SIK3, RBM33, SRRM2,
WNK1, KMT2D, BMF, NIN, FBXO41, CFLAR, WIPF1, MDM4, MED13L, WDFY4, PHB1, FCRL5, GATAD2B, CLEC17A, KLF13, LENG8, TNFRSF13C, FCMR, CARD11, HERC1, ELF1, EDEM1, LY75, SMG1P1, NFAT5,
ARID1A, CYLD, ELK4, AHCY, BAZ2A, RAPGEF1, PLEKHA2, MAP3K1, ETS1, PPTC7, IL4R, SWAP70, NME2, FCRLA, DENND4A, GVINP1, RCSD1, HECTD4, ATM, FCRL2, VPS13B, HLA-DQA1, LSM4, AGPAT5P1, IQSEC1,
MLLT6, NIBAN3, SNRPB, MBNL1, TET2, AP2S1, ARID1B, SETD2, CCDC88B, USF3, ZEB2, PDIA6, DDX17, ITSN2, BOD1L1, CARMIL2, PTPRC, CCT3, SEMA4D, PHF21A, LNPEP, CXCR5, STK4, BPTF, CCDC69,
AICDA, CYC1, EPC1, SYNE3, C1QBP, KDM7A, LCP1, RAB30, SYNE1, PIK3CG, RAN, NCOA2, AFF1, ATXN7, BACH2, NLRP1, INPP5D, EVL, STOML2, PRDX4, ASH1L, NFKBIZ, SMG1P2, DICER1, TRMT112,
SMCR8, NME1, PRDX1, TRANK1, FCER2, ATXN1L, ATOSA, WAC, SP140, STAT6, BANF1, MRPL51, RPN2, YLPM1, AAK1, SNRPD2, PIK3R1, NDUFS5, MAP4K1, EVI2B, TET3, CHD1, SF1, RHOC, CXCR4,
LYN, DGKD, PRDX6, PYCR1, WDR26, DYRK1A, UQCRC1, KANSL1, PRRC2C, UTRN, ATP8A1, PSMD8, NHP2, SYK, COX8A, PIK3CD, CAMK1D, SNX29, TMC8, IGHV5-78, LMAN2, MDH2, OGA, SECISBP2L, AKAP11,
KDM6A, MACF1, PGAM1, FMNL1, ECHS1, MOB3A, TACC1, KCNB1, PPP1R14B, TRIM38, TFEB, IKZF2, RASGRP2, GCSH, POLR2L, USP24, MRPL12, NCOA1, SEPTIN6, CFL1, NIPBL, LAPTM5, RERE, KIAA1328, SF3B1,
STK10, SMCHD1, BTG2, TMEM14C, DDOST, OGT, CLTA, NCKAP1L, ATXN1, AFF3, DDX6, CCT7, ARHGAP30, TMEM147, KIF21B, MRPL11, ZNF266, CCDC144BP, NR2C2, AURKAIP1, POGZ, SLC25A1, SLC39A1, VPS13D, KDELR2,
MYO9B, IRF4, RUVBL2, PRELID1, LCP2, TUFM, CRYBG1, CRTC2, PSMC3, TBC1D27P, NLRC5, PER1, PPIB, FCRL3, HSD17B10, KMT2E, RASSF2, TIMM13, PSMB5, MEF2C, ARHGEF1, MYDGF, FAM53B, SRCAP, LYST,
RGPD6, COX6A1, BLTP1, PELI1, SERF2, DOCK11, CCT5, LDLRAD4, ZBTB32, KLHL6, NDUFA13, EIF6, MARCHF1, SERTAD2, NLRC3, SMAP2, ANAPC11, PSMA7, USP34, PRMT1, NDUFAB1, SZT2, ATP5MF, PCNX1, FAM107B
